# palbociclib

Organism: Homo sapiens
Source: DrugCentral

Targets (10):
- CDK6 (cyclin dependent kinase 6): pIC50 8.42; kinase
- DYRK1A (dual specificity tyrosine phosphorylation regulated kinase 1A): inhibitor; pIC50 5.699; kinase
- RPS6KA1 (ribosomal protein S6 kinase A1): inhibitor; pIC50 5.097; kinase
- CDK4 (cyclin dependent kinase 4): pIC50 8.7; kinase
- CDK9 (cyclin dependent kinase 9): pIC50 6.1; kinase
- CDK2 (cyclin dependent kinase 2): pIC50 6.64; kinase
- FLT3 (fms related receptor tyrosine kinase 3): pIC50 5.46; kinase
- CCNA2 (cyclin A2): pIC50 6.64; kinase
- JAK3 (Janus kinase 3): pIC50 7.2; kinase
- CCND1 (cyclin D1): pIC50 8.7; kinase
